Granulocytes, Spinal cord
Mus musculus, singleCellBase

Papers: Angiopoietin-2 blockade ameliorates autoimmune neuroinflammation by inhibiting leukocyte recruitment into the CNS
Tissue: Spinal cord

Markers, PMID 32149735 (3):
S100a8 Retnlg S100a9
